Organism: Homo sapiens
Source: Harmonizome dataset GO Biological Process Annotations 2015
Set type: biological process

Genes (13):
- ACAT1 (acetyl-CoA acetyltransferase 1)
- AQP1 (aquaporin 1 (Colton blood group))
- CALB1 (calbindin 1)
- OSR1 (odd-skipped related transcription factor 1)
- PAX2 (paired box 2)
- PAX8 (paired box 8)
- PDGFB (platelet derived growth factor subunit B)
- PKD1 (polycystin 1, transient receptor potential channel interacting)
- PKD2 (polycystin 2, transient receptor potential cation channel)
- POU3F3 (POU class 3 homeobox 3)
- UMOD (uromodulin)
- WNT7B (Wnt family member 7B)
- WT1 (WT1 transcription factor)

Gene set: metanephric epithelium development
The process whose specific outcome is the progression of an epithelium in the metanephros over time, from its formation to the mature structure. An epithelium is a tissue that covers the internal or external surfaces of an anatomical structure. (Gene Ontology, GO_0072207)
Link: http://amigo.geneontology.org/amigo/term/GO:0072207
